Gene set: WNT1
Species: Homo sapiens
Database: Harmonizome dataset MSigDB Cancer Gene Co-expression Modules
Description: wingless-type MMTV integration site family, member 1. The WNT gene family consists of structurally related genes which encode secreted signaling proteins. These proteins have been implicated in oncogenesis and in several developmental processes, including regulation of cell fate and patterning during embryogenesis. This gene is a member of the WNT gene family. It is very conserved in evolution, and the protein encoded by this gene is known to be 98% identical to the mouse Wnt1 protein at the amino acid level. The studies in mouse indicate that the Wnt1 protein functions in the induction of the mesencephalon and cerebellum. This gene was originally considered as a candidate gene for Joubert syndrome, an autosomal recessive disorder with cerebellar hypoplasia as a leading feature. However, further studies suggested that the gene mutations might not have a significant role in Joubert syndrome. This gene is clustered with another family member, WNT10B, in the chromosome 12q13 region. [provided by RefSeq, Jul 2008] (NCBI Entrez Gene Database, 7471)
Link: http://www.broadinstitute.org/gsea/msigdb/cards/MORF_WNT1
Set type: co-expressed gene
Association: gene-gene associations by co-expression of genes across collections of microarray samples
Measurement: gene expression by microarray or RNA-seq

Genes (107):
ADAM7, AKR1D1, ANGPTL7, AP4E1, ART3, ASTN1, ATP2A1, ATRNL1, AVP, AVPR1A, BAAT, BHMT, BMPER, BNC1, BRDT, C1orf21, CA5A, CBLIF, CD3G, CDKN2B, CHRNA1, COX10, CRYBB3, CST5, CTRB1,
CUL3, CYP1A2, CYP4F11, DDN, DMP1, DOC2A, DSC1, EIF2B1, EPHA7, FOXH1, FOXN2, FSTL4, GABRA6, GK2, GPR176, GRM8, HCG4, HIPK2, HOXD9, IFNA4, IL18RAP, IRGC, KCNH1, KIF1A, KRT37,
LCAT, LCT, LRRTM2, MAP3K14, MATN4, MBL1P, MLLT3, MPHOSPH8, MTRF1L, MYBPH, MYCNOS, MYH7, NACAD, NEU3, NLE1, NMBR, NPY5R, NTN3, ODF2, OPHN1, OPN1SW, OPRPN, PDE6C, PDE9A, PHKG2,
PRM2, PRORP, PTGDR2, RAB3A, RASGRF1, RBM17, RFPL1S, RFX1, RPGRIP1, RPGRIP1L, SAA4, SCN5A, SEC14L2, SERPINC1, SLITRK2, SOX3, SPAG8, SYT11, TCF15, TEKT2, TNFSF11, TNNT2, TRPC3, VIPR2, VPS41,
WNT1, XPNPEP2, ZFY, ZNF154, ZNF208, ZNF239, ZNF264
